# Glycine encephalopathy

Organism: Homo sapiens
Source: Enrichr library Rare Diseases AutoRIF Gene Lists
Set type: genes associated with a disease
Resource: https://amp.pharm.mssm.edu/geneshot/

Genes (120):
- AIDA (axin interactor, dorsalization associated)
- ALDH7A1 (aldehyde dehydrogenase 7 family member A1)
- AMT (aminomethyltransferase)
- ANG (angiogenin)
- AQP4 (aquaporin 4)
- ARHGAP26 (Rho GTPase activating protein 26)
- ARHGEF1 (Rho guanine nucleotide exchange factor 1)
- ARHGEF9 (Cdc42 guanine nucleotide exchange factor 9)
- ARX (aristaless related homeobox)
- ASL (argininosuccinate lyase)
- ATP1A3 (ATPase Na+/K+ transporting subunit alpha 3)
- ATRX (ATRX chromatin remodeler)
- BAX (BCL2 associated X, apoptosis regulator)
- BCR (BCR activator of RhoGEF and GTPase)
- BOLA3 (bolA family member 3)
- C3 (complement C3)
- C5 (complement C5)
- CA1 (carbonic anhydrase 1)
- CA2 (carbonic anhydrase 2)
- CA3 (carbonic anhydrase 3)
- CASK (calcium/calmodulin dependent serine protein kinase)
- CBLIF (cobalamin binding intrinsic factor)
- CCL2 (C-C motif chemokine ligand 2)
- CCL4 (C-C motif chemokine ligand 4)
- CCR2 (C-C motif chemokine receptor 2)
- CCR4 (C-C motif chemokine receptor 4)
- CHAT (choline O-acetyltransferase)
- CNTNAP2 (contactin associated protein 2)
- DHFR (dihydrofolate reductase)
- DLD (dihydrolipoamide dehydrogenase)
- EIF2B1 (eukaryotic translation initiation factor 2B subunit alpha)
- EIF2B2 (eukaryotic translation initiation factor 2B subunit beta)
- EIF2B4 (eukaryotic translation initiation factor 2B subunit delta)
- EPM2A (EPM2A glucan phosphatase, laforin)
- ETHE1 (ETHE1 persulfide dioxygenase)
- FAU (FAU ubiquitin like and ribosomal protein S30 fusion)
- FOLR1 (folate receptor alpha)
- GAA (alpha glucosidase)
- GAMT (guanidinoacetate N-methyltransferase)
- GCSH (glycine cleavage system protein H)
- GFAP (glial fibrillary acidic protein)
- GLDC (glycine decarboxylase)
- GLRA1 (glycine receptor alpha 1)
- GLRB (glycine receptor beta)
- GLRX5 (glutaredoxin 5)
- GLYCTK (glycerate kinase)
- GPHN (gephyrin)
- GPR55 (G protein-coupled receptor 55)
- GRIN1 (glutamate ionotropic receptor NMDA type subunit 1)
- GRIN2A (glutamate ionotropic receptor NMDA type subunit 2A)
- GRIN2B (glutamate ionotropic receptor NMDA type subunit 2B)
- GRIN2D (glutamate ionotropic receptor NMDA type subunit 2D)
- GRM5 (glutamate metabotropic receptor 5)
- HBA1 (hemoglobin subunit alpha 1)
- HCFC1 (host cell factor C1)
- HP (haptoglobin)
- IBA57 (iron-sulfur cluster assembly factor IBA57)
- IGLON5 (IgLON family member 5)
- IK (IK cytokine)
- ISCU (iron-sulfur cluster assembly enzyme)
- IVD (isovaleryl-CoA dehydrogenase)
- JAKMIP1 (janus kinase and microtubule interacting protein 1)
- KCNQ2 (potassium voltage-gated channel subfamily Q member 2)
- KDM5C (lysine demethylase 5C)
- KMT2D (lysine methyltransferase 2D)
- LGI1 (leucine rich glioma inactivated 1)
- LIAS (lipoic acid synthetase)
- LIPT1 (lipoyltransferase 1)
- LIPT2 (lipoyl(octanoyl) transferase 2)
- MAL (mal, T cell differentiation protein (MAL blood group))
- MAOA (monoamine oxidase A)
- MAP2K2 (mitogen-activated protein kinase kinase 2)
- MCC (MCC regulator of Wnt signaling pathway)
- MECP2 (methyl-CpG binding protein 2)
- NAV1 (neuron navigator 1)
- NBAS (NBAS subunit of NRZ tethering complex)
- NFU1 (NFU1 iron-sulfur cluster scaffold)
- NICN1 (nicolin 1, tubulin polyglutamylase complex subunit)
- NMS (neuromedin S)
- NODAL (nodal growth differentiation factor)
- NTS (neurotensin)
- PAH (phenylalanine hydroxylase)
- PALM (paralemmin)
- PCCA (propionyl-CoA carboxylase subunit alpha)
- PCCB (propionyl-CoA carboxylase subunit beta)
- PCDH19 (protocadherin 19)
- PDHA1 (pyruvate dehydrogenase E1 subunit alpha 1)
- PGD (phosphogluconate dehydrogenase)
- PMPCA (peptidase, mitochondrial processing subunit alpha)
- PNPO (pyridoxamine 5'-phosphate oxidase)
- POGZ (pogo transposable element derived with ZNF domain)
- POLG (DNA polymerase gamma, catalytic subunit)
- PRKN (parkin RBR E3 ubiquitin protein ligase)
- PRNP (prion protein (Kanno blood group))
- PSD (pleckstrin and Sec7 domain containing)
- RAI1 (retinoic acid induced 1)
- RHO (rhodopsin)
- RIDA (reactive intermediate imine deaminase A)
- SACS (sacsin molecular chaperone)
- SCN1A (sodium voltage-gated channel alpha subunit 1)
- SCN2A (sodium voltage-gated channel alpha subunit 2)
- SCN8A (sodium voltage-gated channel alpha subunit 8)
- SLC25A15 (solute carrier family 25 member 15)
- SLC2A1 (solute carrier family 2 member 1)
- SLC6A5 (solute carrier family 6 member 5)
- SLC6A8 (solute carrier family 6 member 8)
- SLC6A9 (solute carrier family 6 member 9)
- SLC9A2 (solute carrier family 9 member A2)
- SLC9A6 (solute carrier family 9 member A6)
- SMS (spermine synthase)
- SRI (sorcin)
- STH (saitohin)
- STXBP1 (syntaxin binding protein 1)
- SURF1 (SURF1 cytochrome c oxidase assembly factor)
- THAP11 (THAP domain containing 11)
- TNF (tumor necrosis factor)
- TRIO (trio Rho guanine nucleotide exchange factor)
- TSPO (translocator protein)
- UBC (ubiquitin C)
- ZEB2 (zinc finger E-box binding homeobox 2)
